microRNA: gga-miR-184-5p
Species: Gallus gallus
Database: miRDB v6.0
Method: targets predicted by MirTarget, scored from 50 to 100; a score above 80 is most likely real

Predicted targets, score 80 to 90 (22):
AHSA2, CNTNAP4, EPC2, FAM13C, FIGN, GPR62, GRIA4, HMGN1, KBP, KCNG4, KLHL5, LOC100858777, NPEPL1, PRRG4, RBM12, RFX7, SETD2, SLC35F5, SMARCA2, TRIL, YY2, ZEB1

Predicted targets, score 90 to 100 (8):
- RAB12 (RAB12, member RAS oncogene family)
- MRPS6 (mitochondrial ribosomal protein S6)
- PHF20L1 (PHD finger protein 20 like 1)
- NUP88 (nucleoporin 88)
- SLC13A2 (solute carrier family 13 member 2)
- GFM1 (G elongation factor mitochondrial 1)
- GLRX5 (glutaredoxin 5)
- CPPED1 (calcineurin like phosphoesterase domain containing 1)

Transcript models since retired from RefSeq, score 80 or more (11):
- XM_015287554
- XM_004941941
- XM_015289938
- XM_015285667
- XM_015288024
- XM_004942982
- XM_015287553
- XM_015287552
- XM_015281775
- XM_003641991
- XM_015281305
